# platelet dense tubular network

Organism: Homo sapiens
Source: Harmonizome dataset COMPARTMENTS Curated Protein Localization Evidence Scores
Set type: cellular component
Association: protein-cellular component associations by integrating evidence from manual literature curation
Measurement: association by literature curation

A network of membrane-bounded compartments found in blood platelets, where they regulate platelet activation by sequestering or releasing calcium. The dense tubular network exists as thin elongated membranes in resting platelets, and undergoes a major ultrastructural change, to a rounded vesicular form, upon addition of thrombin. (Gene Ontology, GO_0031094)

Genes (11):
SERPINA5, DMTN, ITPR3, ITPR2, IRAG1, ATP2A3, ATP2A2, ATP2A1, F2R, ITPR1, EHD1
